Therapeutic Target Database, successful target

Drugs by highest clinical status
Approved: Carbamazepine (modulator); Butacaine (modulator); Phenacemide (blocker); Levobupivacaine (blocker); Zonisamide (blocker); Phenytoin (blocker); Oxybuprocaine (blocker); Pilsicainide (modulator); Permethrin (blocker); Pachycarpine (modulator); Rufinamide (blocker); Benzocaine (blocker); Pirmenol (modulator); Mepivacaine (blocker); Eslicarbazepine (blocker); Tetrodotoxin (antagonist); LIDOFLAZINE (inhibitor); LOMERIZINE (inhibitor)
Phase 3: Carisbamate (blocker); Ralfinamide (blocker)
Phase 2: GSK2339345 (modulator); NS-7 (modulator); NW-3509 (blocker); COL-1077 (antagonist); Crobenetine (antagonist); SMP-986 (antagonist); BN82451 (blocker); HBI-3000 (inhibitor); Phenylbutyrate (blocker); ATI-2042 (agonist)
Phase 1/2: P-552-02 (blocker)
Phase 1: BDD-10103 (modulator); AZD-3161 (modulator); ADCI (modulator)
Discontinued in Preregistration: LUBELUZOLE (inhibitor)
Discontinued in Phase 3: Bidisomide (modulator); Licarbazepine (blocker)
Discontinued in Phase 2: 4991W93 (modulator); Org-7797 (modulator); 4030W92 (modulator); RSD-921 (modulator); Pentisomide (modulator); SOLPECAINOL HYDROCHLORIDE (modulator); SILPERISONE HYDROCHLORIDE (modulator); 534U87 (modulator); Pyrazinoylguanidine (modulator); Levosemotiadil (modulator); SIPATRIGINE (inhibitor)
Discontinued in Phase 1: AWD-140-190 (modulator); AMELTOLIDE (modulator); SL-90.0571 (modulator); Artilide (modulator)
Terminated: Recainam (modulator); BW-1003C87 (modulator); RS-2135 (modulator); SRSC-355 (modulator); BDF-9148 (modulator); U-54494A (modulator); RP-66055 (modulator); A-76895 (modulator); GE-68 (modulator); R-59494 (modulator); E-2070 (blocker); Berlafenone (modulator); AM-66 (blocker); Ralitoline (modulator); DPI-201-106 (modulator); PD-85639 (inhibitor); U-92032 (inhibitor)
Investigative: Saxitoxin (blocker); 5-Hexyl-5-phenyl-imidazolidine-2,4-dione (inhibitor); 4-Biphenyl-4-yl-2-cyclohexylmethyl-1H-imidazole (inhibitor); 2-Hydroxy-2-phenyl-nonanoic acid amide (inhibitor); 2-Hexyl-4-(4-isobutyl-phenyl)-1H-imidazole (inhibitor); 2-(1-Pentyl-hexyl)-4-phenyl-1H-imidazole (inhibitor); 5-Heptyl-5-phenyl-imidazolidine-2,4-dione (inhibitor); 4-Biphenyl-4-yl-2-(1-pentyl-hexyl)-1H-imidazole (inhibitor); 4-Biphenyl-4-yl-2-(1-propyl-butyl)-1H-imidazole (inhibitor); 4-Biphenyl-4-yl-2-hexyl-1H-imidazole (inhibitor); 5-Ethyl-3-methyl-5-phenyl-oxazolidine-2,4-dione (inhibitor); 5-Nonyl-5-phenyl-imidazolidine-2,4-dione (inhibitor); 4-Biphenyl-4-yl-2-methyl-1H-imidazole (inhibitor); BW-202W92 (inhibitor); L-741742 (inhibitor)

Function: Mediates the voltage-dependent sodium ion permeability of excitable membranes. Assuming opened or closed conformations in response to the voltage difference across the membrane, the protein forms a sodium-selective channel through which Na(+) ions may pass in accordance with their electrochemical gradient.
Target: Sodium channel unspecific (NaC)
